Organism: Homo sapiens
Source: DGIdb

Targets (20):
- TSPO (translocator protein): TEND, TTD, TdgClinicalTrial
- GABRR1 (gamma-aminobutyric acid type A receptor subunit rho1): TEND, TdgClinicalTrial
- GABRA3 (gamma-aminobutyric acid type A receptor subunit alpha3): TEND, TdgClinicalTrial
- GABRQ (gamma-aminobutyric acid type A receptor subunit theta): TEND, TdgClinicalTrial
- GABRA4 (gamma-aminobutyric acid type A receptor subunit alpha4): TEND, TdgClinicalTrial
- GABRB2 (gamma-aminobutyric acid type A receptor subunit beta2): TEND, TdgClinicalTrial
- GABRP (gamma-aminobutyric acid type A receptor subunit pi): TEND, TdgClinicalTrial
- GABRB3 (gamma-aminobutyric acid type A receptor subunit beta3): TEND, TdgClinicalTrial
- GABRG1 (gamma-aminobutyric acid type A receptor subunit gamma1): TEND, TdgClinicalTrial
- GABRG3 (gamma-aminobutyric acid type A receptor subunit gamma3): TEND, TdgClinicalTrial
- GABRB1 (gamma-aminobutyric acid type A receptor subunit beta1): TEND, TdgClinicalTrial
- GABRA6 (gamma-aminobutyric acid type A receptor subunit alpha6): TEND, TdgClinicalTrial
- GABRG2 (gamma-aminobutyric acid type A receptor subunit gamma2): TEND, TdgClinicalTrial
- GABRA2 (gamma-aminobutyric acid type A receptor subunit alpha2): TEND, TdgClinicalTrial
- GABRR2 (gamma-aminobutyric acid type A receptor subunit rho2): TEND, TdgClinicalTrial
- GABRA1 (gamma-aminobutyric acid type A receptor subunit alpha1): TEND, TdgClinicalTrial
- GABRD (gamma-aminobutyric acid type A receptor subunit delta): TEND, TdgClinicalTrial
- GABRE (gamma-aminobutyric acid type A receptor subunit epsilon): TEND, TdgClinicalTrial
- GABRA5 (gamma-aminobutyric acid type A receptor subunit alpha5): TEND, TdgClinicalTrial
- GABRR3 (gamma-aminobutyric acid type A receptor subunit rho3): TEND, TdgClinicalTrial

Compound: CLORAZEPATE
